# mir-19

Organism: Gallus gallus
Source: miEAA, miRBase Family precursor

microRNAs (2):
- gga-mir-19a
- gga-mir-19b
